Relations of Homo sapiens RYBP in MSigDB transcription factor motif sets, through Pathway Commons

RYBP has its expression controlled by CBFA2T2; CBFA2T3; GATA1; JUN; LEF1; MAZ; OR5I1; PITX2; RUNX1; STAT5A.